9+0 non-motile cilium
Xenopus tropicalis, Gene Ontology annotations

A non-motile cilium where the axoneme has a ring of nine outer microtubule doublets but no central microtubules (and is therefore called a 9+0 axoneme).

Identifier: GO:0097731
Synonyms: 9+0 immotile cilium; non-motile 9+0 cilium
Parent terms: is a non-motile cilium
Child terms with annotated genes: photoreceptor cell cilium (61)
Aspect: cellular component
Evidence codes: IBA biological aspect of ancestor

Genes annotated directly (1):
- iftap (intraflagellar transport associated protein): is active in, IBA

Further genes annotated to more specific terms (61):
- guca1c (guanylate cyclase activator 1C)
- opnpl [provisonal] (pinopsin-like)
- gucy2d (guanylate cyclase 2D, membrane (retina-specific))
- cfap410 (cilia and flagella associated protein 410)
- rp1l1 (retinitis pigmentosa 1 like 1)
- pde6b (phosphodiesterase 6B)
- cngb3 (cyclic nucleotide gated channel beta 3)
- cib2 (calcium and integrin binding family member 2)
- tmtopnb (multiple tissue opsin B)
- gucy2f (guanylate cyclase 2F, retinal)
- opnpp (parapinopsin)
- guca1bl (guanylate cyclase activator 1B like)
- LOC100489056
- fam161a (FAM161A, centrosomal protein)
- cngb1 (cyclic nucleotide gated channel beta 1)
- opn1sw (opsin 1 (cone pigments), short-wave-sensitive)
- tmtopn2 (multiple tissue opsin 2)
- tmtops (multiple tissue opsin)
- topors (topoisomerase I binding, arginine/serine-rich, E3 ubiquitin protein ligase)
- rpgrip1l (RPGRIP1-like)
- guca1a (guanylate cyclase activator 1A)
- LOC100497279 (uncharacterized threonine-rich GPI-anchored glycoprotein PJ4664.02)
- XB5856770 (uncharacterized XB5856770)
- gna11 (guanine nucleotide binding protein (G protein), alpha 11 (Gq class))
- opn7b (opsin 7, beta)
- vcan (versican)
- pde6h (phosphodiesterase 6H)
- wdr19 (WD repeat domain 19)
- opn8 (opsin 8)
- pde6a (phosphodiesterase 6A)
- LOC100497987
- poc5 (POC5 centriolar protein)
- gnat2 (guanine nucleotide binding protein (G protein), alpha transducing activity polypeptide 2)
- impg1 (interphotoreceptor matrix proteoglycan 1)
- LOC100498474 (retinal cone rhodopsin-sensitive cGMP 3",5"-cyclic phosphodiesterase subunit gamma)
- sag (S-antigen visual arrestin)
- opn3 (opsin 3)
- pdc (phosducin)
- opn5 (opsin 5)
- pde6g (phosphodiesterase 6G)
- opn1lw (opsin 1 (cone pigments), long-wave-sensitive)
- LOC100379842
- rho (rhodopsin)
- opn6a (opsin 6, alpha)
- arr3 (arrestin 3, retinal (X-arrestin))
- lyar (Ly1 antibody reactive)
- gnaq (guanine nucleotide binding protein (G protein), q polypeptide)
- ush2a (usherin)
- guca1al (guanylate cyclase activator 1A like)
- rpgrip1 (RPGR interacting protein 1)
- guca1b (guanylate cyclase activator 1B)
- magi2 (membrane associated guanylate kinase, WW and PDZ domain containing 2)
- opn1sw2 (opsin 1, short wave sensitive gene 2)
- spata7 (spermatogenesis associated 7)
- pcdh15 (protocadherin-related 15)
- ush1g (Usher syndrome 1G (autosomal recessive))
- LOC100493599 (spermatogenesis-associated protein 7 homolog)
- opnpt (parietopsin)
- ocrl (oculocerebrorenal syndrome of Lowe)
- pcare (photoreceptor cilium actin regulator)
- opn7a (opsin 7 alpha)
